microRNA set: histone H4-K12 acetylation (GO:0043983)
Species: Rattus norvegicus
Database: miEAA, GO Annotations indirect mature

microRNAs (1):
rno-miR-9a-5p
